Organism: Homo sapiens
Source: miEAA, GO Annotations indirect mature

microRNAs (12):
hsa-miR-196a-5p, hsa-miR-3065-3p, hsa-miR-338-3p, hsa-miR-3689a-5p, hsa-miR-3689b-5p, hsa-miR-3689e, hsa-miR-3689f, hsa-miR-4530, hsa-miR-4679, hsa-miR-5586-5p, hsa-miR-5701, hsa-miR-6804-3p

microRNA set: regulation of arginine metabolic process (GO:0000821)
